# Yolk Sac Tumor

Organism: Homo sapiens
Source: Harmonizome dataset DisGeNET Gene-Disease Associations
Set type: disease
Association: gene-disease associations curated from genetic association studies
Measurement: genetic association by data aggregation from genome-wide association and other genetic association studies

Genes (62):
PTPN13, RUNX3, AKT1, KRT7, CKAP4, CD274, LEFTY1, PADI4, PTEN, CTNNB1, NES, KPNA2, CGB3, TP63, TP53, RPE65, NR5A1, SRY, GDF3, PRDM14, MOK, ZBTB16, AFP, GATA6, B2M,
CGB5, CTLA4, GPC3, TNFSF8, CDX2, HMGA2, SLC22A3, KIT, MMP7, TNFRSF8, EOMES, SOX17, KIF20B, SSRP1, BMP2, NUCLEOLIN, UVRAG, VIM, SNRPN, ESR1, GATA3, SALL4, NKX2-5, ZEB1, POU5F1,
CGB8, DNMT3L, SOX2, INTS13, MCL1, UTF1, MUC1, POMC, CGA, NANOG, SPRY2, EGFR

Link: https://www.disgenet.org/browser/0/1/0/C0014145
